Signature: Brain_Bandres05_50genes
Species: Homo sapiens
Database: GeneSigDB
Description: Table2b. Gene expression changes in A172 glioma cells (MGMT-deficient) treated with BCNU during 48h The fold-change was in all genes <-2 or >2.
Tissue: Brain
Study organism: Human
Platform: Clontech_Atlas_13K
Source paper: PMID 15980968, Table2b1

Genes (41):
- EPHX1 (epoxide hydrolase 1)
- IRS1 (insulin receptor substrate 1)
- AQP8 (aquaporin 8)
- ADRA1B (adrenoceptor alpha 1B)
- FBN1 (fibrillin 1)
- SNCG (synuclein gamma)
- INSIG1 (insulin induced gene 1)
- YWHAH (tyrosine 3-monooxygenase/tryptophan 5-monooxygenase activation protein eta)
- ITGA3 (integrin subunit alpha 3)
- TUBG1 (tubulin gamma 1)
- ATP1A3 (ATPase Na+/K+ transporting subunit alpha 3)
- SMPD2 (sphingomyelin phosphodiesterase 2)
- GNRHR (gonadotropin releasing hormone receptor)
- PFN1 (profilin 1)
- RNASE4 (ribonuclease A family member 4)
- LAIR1 (leukocyte associated immunoglobulin like receptor 1)
- ACTN1 (actinin alpha 1)
- SNRPB2 (small nuclear ribonucleoprotein polypeptide B2)
- LOXL1 (lysyl oxidase like 1)
- SHOX (SHOX homeobox)
- BCL10 (BCL10 immune signaling adaptor)
- KRT17 (keratin 17)
- MAP4K2 (mitogen-activated protein kinase kinase kinase kinase 2)
- SNAPC3 (small nuclear RNA activating complex polypeptide 3)
- ATP5F1D (ATP synthase F1 subunit delta)
- SLC10A1 (solute carrier family 10 member 1)
- INPPL1 (inositol polyphosphate phosphatase like 1)
- PPM1G (protein phosphatase, Mg2+/Mn2+ dependent 1G)
- AMH (anti-Mullerian hormone)
- NRTN (neurturin)
- ADCYAP1 (adenylate cyclase activating polypeptide 1)
- SMARCD1 (SWI/SNF related BAF chromatin remodeling complex subunit D1)
- INSL3 (insulin like 3)
- FYN (FYN proto-oncogene, Src family tyrosine kinase)
- GTF2F1 (general transcription factor IIF subunit 1)
- HMGN2 (high mobility group nucleosomal binding domain 2)
- ESRRA (estrogen related receptor alpha)
- CD80 (CD80 molecule)
- SNAPC1 (small nuclear RNA activating complex polypeptide 1)
- ECM2 (extracellular matrix protein 2)
- GDI2 (GDP dissociation inhibitor 2)
